Organism: Homo sapiens
Source: MSigDB 2026.2.Hs, GO biological process

Members (6):
- TBXT (T-box transcription factor T)
- FOXA2 (forkhead box A2)
- ZIC3 (Zic family zinc finger 3)
- OTX2 (orthodenticle homeobox 2)
- PRICKLE1 (prickle planar cell polarity protein 1)
- LHX1 (LIM homeobox 1)

Gene list: GOBP_PRIMITIVE_STREAK_FORMATION
primitive streak formation
Exact source: GO:0090009
